Mkx
Mus musculus, miEAA, miRTarBase mature

microRNAs (9):
mmu-miR-467f, mmu-miR-466i-3p, mmu-miR-1950, mmu-miR-669f-3p, mmu-miR-329-3p, mmu-miR-9-5p, mmu-miR-362-3p, mmu-miR-466f-3p, mmu-miR-124-3p
